Organism: Sus scrofa
Source: Gene Ontology annotations
Aspect: cellular component
Evidence codes: IBA biological aspect of ancestor; IEA electronic annotation

Genes annotated directly (5):
- TRAPPC12 (trafficking protein particle complex subunit 12): part of, IBA; IEA
- TRAPPC3 (trafficking protein particle complex subunit 3): part of, IEA; IBA
- TRAPPC3L (trafficking protein particle complex subunit 3L): part of, IEA; IBA
- TRAPPC4 (trafficking protein particle complex subunit 4): part of, IEA; IBA
- TRAPPC6A (trafficking protein particle complex subunit 6A): part of, IBA

Genes annotated directly: part of, IEA (7):
TRAPPC10, TRAPPC2, TRAPPC2L, TRAPPC9, TRAPPC5, TRAPPC8, TRAPPC11

Further genes annotated to more specific terms (1):
- TRAPPC14 (trafficking protein particle complex subunit 14)

GO term: TRAPP complex
A large complex that acts as a tethering factor involved in transporting vesicles from the ER through the Golgi to the plasma membrane. A TRAPP (transport protein particle) complex has a core set of proteins which are joined by specific subunits depending on the cellular component where a given TRAPP complex is active.
Identifier: GO:0030008
Synonyms: transport protein particle; transport protein particle complex
Parent terms: is a vesicle tethering complex; is a intracellular protein-containing complex
Child terms with annotated genes: TRAPPI protein complex (1); TRAPPII protein complex (6); TRAPPIII protein complex (2)
